Gene list: PMC2699768 F3
Species: Homo sapiens
Database: Enrichr library PFOCR Pathways 2023
Study: PMC2699768
Set type: genes read from a pathway figure of a published paper
Resource: https://pfocr.wikipathways.org/

Genes (9):
AHR, ARNT, FOS, JUN, LTBP1, MMP1, MMP1A, PLG, SP1
